muscular atrophy
Homo sapiens, Rat Genome Database disease ontology annotations

Derangement in size and number of muscle fibers occurring with aging, reduction in blood supply, or following immobilization, prolonged weightlessness, malnutrition, and particularly in denervation.

Identifier: DOID:767
Synonyms: amyotrophia; muscle atrophies; Muscle Atrophy; muscle wasting; Muscular Atrophies; Neurogenic Muscular Atrophies
Parent terms: is a myopathy; is a Neuromuscular Manifestations; is a Atrophy
Child terms with annotated genes: Allan-Herndon-Dudley syndrome (1); lethal congenital contracture syndrome 3 (1); Wieacker-Wolff syndrome (1); Miyoshi muscular dystrophy (5); Thakker-Donnai Syndrome (2); Primrose Syndrome (2); Sarcopenia (22)
Evidence codes: EXP inferred from experiment; IAGP association of genotype and phenotype; ISO sequence orthology

Genes annotated directly (110):
- DES (desmin): IAGP from ClinVar PMID:25741868
- TIMM23 (translocase of inner mitochondrial membrane 23): ISO PMID:20943961
- AHCY (adenosylhomocysteinase): IAGP from ClinVar PMID:19177456
- SMARCAL1 (SNF2 related chromatin remodeling annealing helicase 1): IAGP from ClinVar PMID:11799392
- HSP90AB1 (heat shock protein 90 alpha family class B member 1): ISO PMID:21639837
- FA2H (fatty acid 2-hydroxylase): IAGP from ClinVar PMID:15337768
- ABCA4 (ATP binding cassette subfamily A member 4): IAGP from ClinVar PMID:11017087
- CITED2 (Cbp/p300 interacting transactivator with ED-rich tail 2): EXP from CTD PMID:19032942
- MT1X (metallothionein 1X): ISO from CTD PMID:24163136
- ENDOG (endonuclease G): ISO PMID:15650125
- AKT1 (AKT serine/threonine kinase 1): EXP from CTD PMID:18467435
- IGF1 (insulin like growth factor 1): EXP from CTD PMID:18467435
- ATP2B3 (ATPase plasma membrane Ca2+ transporting 3): IAGP from ClinVar PMID:25741868
- CFL1 (cofilin 1): ISO PMID:24711688
- DHTKD1 (dehydrogenase E1 and transketolase domain containing 1): IAGP from ClinVar PMID:28492532
- GHR (growth hormone receptor): ISO PMID:12865352; ISO PMID:14638460
- CTSL (cathepsin L): ISO PMID:16928772
- POLG (DNA polymerase gamma, catalytic subunit): IAGP from ClinVar PMID:11431686; IAGP from ClinVar PMID:21880868
- FBXO32 (F-box protein 32): EXP from CTD PMID:21139329
- KIF1A (kinesin family member 1A): IAGP from ClinVar PMID:21820098; IAGP from ClinVar PMID:25741868
- CHUK (component of inhibitor of nuclear factor kappa B kinase complex): treatment, ISO PMID:18827022
- SGCA (sarcoglycan alpha): ISO PMID:12107060
- FBN1 (fibrillin 1): IAGP from ClinVar PMID:25741868
- OPA1 (OPA1 mitochondrial dynamin like GTPase): IAGP from ClinVar PMID:37091313
- PSAT1 (phosphoserine aminotransferase 1): IAGP from ClinVar PMID:25741868
- TRIM63 (tripartite motif containing 63): EXP from CTD PMID:21139329; ISO PMID:11679633
- BUB1B (BUB1 mitotic checkpoint serine/threonine kinase B): ISO PMID:23792145
- TFRC (transferrin receptor): ISO PMID:18395385
- SOD1 (superoxide dismutase 1): EXP from CTD PMID:24163136; IAGP from ClinVar PMID:11676987
- WWTR1 (WW domain containing transcription regulator 1): EXP from CTD PMID:24550007
- HOMER2 (homer scaffold protein 2): ISO PMID:23076792
- OCRL (OCRL inositol polyphosphate-5-phosphatase): IAGP from ClinVar PMID:25741868
- UCP3 (uncoupling protein 3): ISO PMID:19462004
- TTPA (alpha tocopherol transfer protein): EXP from CTD PMID:10896705
- CTNNB1 (catenin beta 1): EXP from CTD PMID:18467435
- PYGM (glycogen phosphorylase, muscle associated): IAGP from ClinVar PMID:16199547; IAGP from ClinVar PMID:25741868; IAGP from ClinVar PMID:29881221
- PRKAR1A (protein kinase cAMP-dependent type I regulatory subunit alpha): EXP from CTD PMID:29367455
- SERPINE1 (serpin family E member 1): ISO PMID:19574431
- ASAH1 (N-acylsphingosine amidohydrolase 1): IAGP from ClinVar PMID:24164096; IAGP from ClinVar PMID:25741868
- SCN4A (sodium voltage-gated channel alpha subunit 4): IAGP from ClinVar PMID:25741868
- KLHL40 (kelch like family member 40): IAGP from ClinVar PMID:23746549
- ATM (ATM serine/threonine kinase): IAGP from ClinVar PMID:11889466
- DNM2 (dynamin 2): IAGP from ClinVar PMID:16227997
- COL6A3 (collagen type VI alpha 3 chain): IAGP from ClinVar PMID:28492532
- NEB (nebulin): IAGP from ClinVar PMID:24033266
- SCYL1 (SCY1 like pseudokinase 1): IAGP from ClinVar
- MTOR (mechanistic target of rapamycin kinase): treatment, ISO PMID:19260063
- SQSTM1 (sequestosome 1): IAGP from ClinVar PMID:24042580
- FABP4 (fatty acid binding protein 4): ISO PMID:14638460
- NEDD4 (NEDD4 E3 ubiquitin protein ligase): ISO PMID:19125695
- MPZ (myelin protein zero): IAGP from ClinVar PMID:10214757
- IGHMBP2 (immunoglobulin mu DNA binding protein 2): IAGP from ClinVar PMID:28492532
- UBE3A (ubiquitin protein ligase E3A): IAGP from ClinVar PMID:25212744
- FLVCR1 (FLVCR choline and heme transporter 1): IAGP from ClinVar PMID:25741868
- NKX2-5 (NK2 homeobox 5): IAGP from ClinVar PMID:25741868
- TARDBP (TAR DNA binding protein): IAGP from ClinVar PMID:18309045
- PMP22 (peripheral myelin protein 22): IAGP from ClinVar PMID:37091313
- KCNJ11 (potassium inwardly rectifying channel subfamily J member 11): IAGP from ClinVar PMID:25741868
- BICD2 (BICD cargo adaptor 2): IAGP from ClinVar PMID:23664116
- SCN11A (sodium voltage-gated channel alpha subunit 11): IAGP from ClinVar PMID:25741868
- MSTN (myostatin): ISO PMID:15738643; ISO PMID:15758361
- DMD (dystrophin): IAGP from ClinVar PMID:25741868
- SURF1 (SURF1 cytochrome c oxidase assembly factor): IAGP from ClinVar PMID:17576681
- NR3C1 (nuclear receptor subfamily 3 group C member 1): ISO PMID:18448865
- RYR1 (ryanodine receptor 1): IAGP from ClinVar PMID:25658027; IAGP from ClinVar PMID:25741868
- RELB (RELB proto-oncogene, NF-kB subunit): ISO PMID:11919155
- AMPD1 (adenosine monophosphate deaminase 1): EXP from CTD PMID:10996775
- IKBKB (inhibitor of nuclear factor kappa B kinase subunit beta): treatment, ISO PMID:18827022
- GYG1 (glycogenin 1): IAGP from ClinVar PMID:17576681
- MSTO1 (misato mitochondrial distribution and morphology regulator 1): IAGP from ClinVar PMID:25741868
- MYH7 (myosin heavy chain 7): IAGP from ClinVar PMID:20474083
- FST (follistatin): EXP from CTD PMID:33034787
- ECEL1 (endothelin converting enzyme like 1): IAGP from ClinVar PMID:28492532
- TNF (tumor necrosis factor): EXP from CTD PMID:24534773
- KCNH2 (potassium voltage-gated channel subfamily H member 2): EXP from CTD PMID:16723379
- AP4M1 (adaptor related protein complex 4 subunit mu 1): IAGP from ClinVar PMID:17576681
- CCNG1 (cyclin G1): ISO PMID:14638460
- APAF1 (apoptotic peptidase activating factor 1): ISO PMID:17029665
- CAST (calpastatin): ISO PMID:28800153
- MFN2 (mitofusin 2): IAGP from ClinVar PMID:18316077
- KRAS (KRas proto-oncogene, GTPase): ISO PMID:14638460
- UCP2 (uncoupling protein 2): ISO PMID:19462004
- KANSL1 (KAT8 regulatory NSL complex subunit 1): IAGP from ClinVar PMID:24056718
- MTMR4 (myotubularin related protein 4): ISO PMID:19125695
- HSF1 (heat shock transcription factor 1): treatment, ISO PMID:21983076
- SLC12A6 (solute carrier family 12 member 6): IAGP from ClinVar PMID:25741868
- GSK3B (glycogen synthase kinase 3 beta): EXP from CTD PMID:18467435
- KIF16B (kinesin family member 16B): IAGP from ClinVar PMID:25741868
- CFTR (CF transmembrane conductance regulator): IAGP from ClinVar PMID:11186891
- ACTN2 (actinin alpha 2): IAGP from ClinVar PMID:25741868
- TTN (titin): IAGP from ClinVar PMID:23396983; IAGP from ClinVar PMID:23861362; IAGP from ClinVar PMID:37091313
- NUS1 (NUS1 dehydrodolichyl diphosphate synthase subunit): IAGP from ClinVar PMID:25741868
- CBS (cystathionine beta-synthase): IAGP from ClinVar PMID:10363126
- GARS1 (glycyl-tRNA synthetase 1): IAGP from ClinVar PMID:25741868
- GH1 (growth hormone 1): EXP from CTD PMID:8937196
- COL1A2 (collagen type I alpha 2 chain): ISO PMID:17916675
- TOMM20 (translocase of outer mitochondrial membrane 20): ISO PMID:20943961
- COL6A2 (collagen type VI alpha 2 chain): IAGP from ClinVar PMID:15689448; IAGP from ClinVar PMID:25741868
- SH3TC2 (SH3 domain and tetratricopeptide repeats 2): IAGP from ClinVar PMID:17576681; IAGP from ClinVar PMID:25741868
- KCNA1 (potassium voltage-gated channel subfamily A member 1): IAGP from ClinVar PMID:26467025
- TFG (trafficking from ER to golgi regulator): IAGP from ClinVar PMID:22883144
- SYNE1 (spectrin repeat containing nuclear envelope protein 1): IAGP from ClinVar PMID:25741868
- TLL2 (tolloid like 2): IAGP from ClinVar PMID:25741868
- TGIF1 (TGFB induced factor homeobox 1): ISO PMID:14718385
- CRHR2 (corticotropin releasing hormone receptor 2): ISO PMID:21235761
- TRPV4 (transient receptor potential cation channel subfamily V member 4): IAGP from ClinVar PMID:10463355; IAGP from ClinVar PMID:28492532
- ALS2 (alsin Rho guanine nucleotide exchange factor ALS2): IAGP from ClinVar PMID:25741868
- DAG1 (dystroglycan 1): ISO PMID:12107060
- PYROXD1 (pyridine nucleotide-disulphide oxidoreductase domain 1): IAGP from ClinVar PMID:25741868
- RPS6KB1 (ribosomal protein S6 kinase B1): ISO PMID:17885021

Further genes annotated to more specific terms (30):
- LAMA4 (laminin subunit alpha 4)
- FIS1 (fission, mitochondrial 1)
- EIF2S1 (eukaryotic translation initiation factor 2 subunit alpha)
- PPARGC1A (PPARG coactivator 1 alpha)
- CEBPA (CCAAT enhancer binding protein alpha)
- CEBPB (CCAAT enhancer binding protein beta)
- SLC16A2 (solute carrier family 16 member 2)
- ATP5F1A (ATP synthase F1 subunit alpha)
- AK1 (adenylate kinase 1)
- ANO5 (anoctamin 5)
- PIP5K1C (phosphatidylinositol-4-phosphate 5-kinase type 1 gamma)
- ZC4H2 (zinc finger C4H2-type containing)
- FOXO4 (forkhead box O4)
- TNNI3 (troponin I3, cardiac type)
- BAX (BCL2 associated X, apoptosis regulator)
- IL6 (interleukin 6)
- CAV1 (caveolin 1)
- CSRP3 (cysteine and glycine rich protein 3)
- AR (androgen receptor)
- DYSF (dysferlin)
- NFKBIA (NFKB inhibitor alpha)
- AIFM1 (apoptosis inducing factor mitochondria associated 1)
- GLI2 (GLI family zinc finger 2)
- BCL2 (BCL2 apoptosis regulator)
- CDKN1A (cyclin dependent kinase inhibitor 1A)
- ZBTB20 (zinc finger and BTB domain containing 20)
- SHH (sonic hedgehog signaling molecule)
- SUPV3L1 (Suv3 like RNA helicase)
- EIF2B5 (eukaryotic translation initiation factor 2B subunit epsilon)
- HFE (homeostatic iron regulator)
